Organism: Caenorhabditis elegans
Source: Alliance of Genome Resources curated wild-type expression

Genes expressed here (3):
- egl-18 (Putative transcription factor egl-18): (Nematoda Life Stage, in situ reporter) PMID:11532911
- elt-6 (Transcription factor elt-6): (Nematoda Life Stage, in situ reporter) PMID:11532911
- hlh-1 (Myoblast determination protein 1 homolog): (Nematoda Life Stage, immunohistochemistry) PMID:2175254

Structure: MSpappppa
Embryonic cell of pedigree MSpappppa.
Identifier: WBbt:0006742
Parent terms: is a body wall muscle cell from MS lineage; is a embryonic cell; is a VMR
